Organism: Pseudomonas aeruginosa PAO1
Source: Gene Ontology annotations
Aspect: molecular function
Evidence codes: IEA electronic annotation

Genes annotated directly (1):
- rluA: enables, IEA

GO term: tRNA pseudouridine(32) synthase activity
Catalysis of the reaction: uridine(32) in tRNA = pseudouridine(32) in tRNA.
Identifier: GO:0160151
Parent terms: is a tRNA pseudouridine synthase activity
